Organism: Homo sapiens
Source: Harmonizome dataset NURSA Protein Complexes
Set type: protein complex
Association: protein-protein complex associations by identification of protein in complex recovered using IP-MS
Measurement: protein complex by immuno-precipitation followed by mass spectrometry

Genes (180):
ACTA1 ACTB ACTBL2 ACTG1 AHSA1 APPL1 ARF4 ARHGAP1 ATG3 ATP5F1A ATP5F1B ATXN10 B3GLCT BABAM1 CAPG CCT2 CCT3 CCT4 CCT5 CCT6A CCT7 CCT8 CDK5 CKAP5 CNOT1
COPG1 COPS3 COPS4 COPZ1 CSE1L CTNND1 DCD DCTN2 DDB1 DDX17 DDX19A DDX3X DDX5 DIAPH1 DNAJA2 DNM1L DNM2 DSG1 DYNC1H1 EEF1A1 EEF1A2 EEF1G EFHD2 EIF3F EIF4A1
EIF4A2 EIF4A3 EIF4G1 EPRS1 ETF1 FAF1 FASN FEN1 FHL3 FLNA GAPDH GAPVD1 GCN1 GTF2I H2AC7 H2BC10 H4C1 HDAC4 HDAC5 HNRNPK HNRNPU HSP90AA1 HSP90AB1 HSP90B1 HSPA1A
HSPA1B HSPA1L HSPA2 HSPA5 HSPA6 HSPA8 HSPB1 HSPBP1 HSPD1 HUWE1 IARS1 IGFBP3 IPO5 IPO9 IQGAP1 KIF11 KPNA1 LDHA LMNA LRRC40 MAD1L1 MAGED2 MAP2K2 MOB1A MYL6
NDRG1 NIBAN2 NUDC NUMA1 NUP93 OTULIN OXSR1 PAK2 PCBP1 PCBP2 PCMT1 PDCD4 PDCD6 PDCD6IP PDXDC1 PHB1 PHB2 PHGDH PLA2G4A PLIN3 PRDX1 PRDX6 PSMA5 PSMD5 PSME3
PTBP1 RAB33B RANGAP1 RFC2 RFC4 RIC8A RNH1 RPA1 RPA3 RPL11 RPLP0 RUVBL1 RUVBL2 S100A4 SAR1B SCRIB SFN SH3GLB1 SHC1 SLC25A3 SNRPD3 SNX2 SNX8 STIP1 TBC1D15
TCP1 TG TLN1 TNPO1 TRIP13 TRUB1 TTC4 TUBA1C TUBA3E TUBA4A TUBB TUBB2A TUBB2B TUBB3 TUBB4B TUBB6 UBQLN4 UGT8 UNC45A USO1 VIM WRNIP1 XPO1 YKT6 YWHAB
YWHAE YWHAG YWHAH YWHAQ YWHAZ

Gene set: EPI-1614-1 (HDAC4)
